# regulation of cellular localization (GO:0060341)

Organism: Danio rerio
Source: FishEnrichr library GO Biological Process GeneRIF Predicted zscore
Set type: genes predicted for the term from their co-expression with genes already linked to it

Genes (46):
- abcc6a (ATP binding cassette subfamily C member 6a)
- abrab (actin binding Rho activating protein b)
- asic1a (acid sensing ion channel subunit 1a)
- atp6v0cb (ATPase H+ transporting V0 subunit cb)
- camk1gb (calcium/calmodulin dependent protein kinase IGb)
- cdc14aa (cell division cycle 14Aa)
- celf2 (cugbp, Elav-like family member 2)
- chrna6 (cholinergic receptor, nicotinic, alpha 6)
- elovl4b (ELOVL fatty acid elongase 4b)
- gatd3l (glutamine amidotransferase class 1 domain containing 3, like)
- gcgrb (glucagon receptor b)
- gja10b (gap junction protein alpha 10 b)
- gjd2b (gap junction protein delta 2b)
- gnb5b (G protein subunit beta 5b)
- guca1ab.1 (guanylate cyclase activator 1Ab.1)
- hs3st3l (heparan sulfate (glucosamine) 3-O-sulfotransferase 3-like)
- hsp70.3 (heat shock cognate 70-kd protein, tandem duplicate 3)
- igf1rb (insulin like growth factor 1b receptor)
- inhbb (inhibin subunit beta B)
- kiss1ra (KISS1 receptor a)
- LOC100149700
- mmp11b (matrix metallopeptidase 11b)
- mul2 (mitochondrial E3 ubiquitin protein ligase 2)
- ndr2 (nodal-related 2)
- ndrg1b (N-myc downstream regulated 1b)
- nme2a (NME/NM23 nucleoside diphosphate kinase 2a)
- npas4a (neuronal PAS domain protein 4a)
- nrl (neural retina leucine zipper)
- opn1lw1 (opsin 1 (cone pigments), long-wave-sensitive, 1)
- pcdh15a (protocadherin-related 15a)
- pde6c (phosphodiesterase 6C, cGMP-specific, cone, alpha prime)
- pdha1b (pyruvate dehydrogenase E1 subunit alpha 1b)
- prnpa (prion protein a (Kanno blood group))
- pth1r (parathyroid hormone 1 receptor)
- rbp3 (retinol binding protein 3)
- reep6 (receptor accessory protein 6)
- rho (rhodopsin)
- rhol (rhodopsin, like)
- scube1 (signal peptide, CUB domain, EGF-like 1)
- six7 (SIX homeobox 7)
- slit2 (slit homolog 2 (Drosophila))
- smad3a (SMAD family member 3a)
- tbx16l (T-box transcription factor 16, like)
- tgfb1a (transforming growth factor, beta 1a)
- twsg1a (twisted gastrulation BMP signaling modulator 1a)
- zdhhc16a (zDHHC palmitoyltransferase 16a)
